Set: accumbens nucleus, shell domain
Species: Mus musculus (genes given as human orthologs)
Database: Harmonizome dataset Allen Brain Atlas Adult Mouse Brain Tissue Gene Expression Profiles
Set type: tissue
Association: gene-tissue associations by differential expression of gene across tissues
Measurement: gene expression by in situ hybridization

High expression (530):
OR5A1, KAZN, STYXL2, KISS1R, GABRG3, PENK, POU3F4, STARD5, CLIP4, SERPINA9, HYAL2, RNASEL, UPB1, CYP3A7, KRT15, IVNS1ABP, MMP7, PDGFC, BBS10, RARB, CRISP2, ADAM12, MCHR1, CCDC187, FNDC11,
GNG7, NUP93, GUCY1A1, CHUK, GPRIN3, COL6A1, NETO1, ALCAM, NR2C1, OSBPL8, LIPT1, PDYN, SCMH1, FHIP2B, SMG5, PPTC7, ATP5MF-PTCD1, DGUOK, ZNF839, CACTIN, SLC41A1, JCAD, GTF3C1, PCDHB12, TBC1D8,
CHST15, ZFR, OR1I1, CA11, SMIM5, PPP1R1B, SH2D5, YPEL2, AKAP1, SLC26A3, ENTPD1, C16orf46, GUCY1B1, SPTBN4, PSTPIP2, CPNE5, LOC646862, KCNQ5, CHMP1B, CHRM4, SPATA13, WNT7B, SNX25, TOX4, RAB40B,
CYRIA, PNMA2, KCNA4, GRK1, TOMM70, SEMA5B, SERTAD4, PHACTR1, DRD2, TAC1, GNAL, TMTC2, ALDH1B1, CRYBG3, TEDC1, INCA1, RGS9, FIG4, PTGES, WDR17, CD1D, CPB1, CFAP95, NT5DC1, TENM4,
PTTG1IP, GRM3, LPL, CDK17, PRKD1, OR11A1, KLHL7, TMEM88, ZSWIM6, PDE7B, TESC, MYT1L, RASD2, CARHSP1, GNAO1, CNTROB, PTPN5, PDE4B, ADAMTS18, DRD3, CDHR3, GPANK1, DGKB, DXO, ERLIN1,
GALNT4, IMP4, TBX2, ADORA2A, PPP1R2, STRIP2, DRD1, ARHGAP10, TMEM179B, INTS10, CNTNAP2, RAP2B, SAMD12, LZTS3, SYTL5, PCDHA13, NTAQ1, TACR1, GPR88, PLIN1, TEAD4, RIC8B, USP50, KDM3A, PLEKHA5,
GPR6, ABLIM2, KLHL29, PKP4, NRG2, HES1, STRN, CALN1, PRKAR2B, RNPEP, METTL9, KCNA5, TRERF1, GNPDA2, ISYNA1, MARK2, TMEM238, ANKEF1, MAPK1, PARD3, S100PBP, RCVRN, NCOA3, GAN, CXCR4,
GRIN1, MEIS2, ADD2, CYB561D1, ADCY5, BRMS1L, CRELD1, TNFRSF13C, DCUN1D3, RRAGA, COL4A2, PITPNM2, GASK1B, C1QTNF3, TOMM20, MEF2D, PPP1R9A, KCNK2, GPBP1L1, ARPC1A, TXNDC16, SNTG2, HPCA, SLC24A4, WNT16,
CXADR, GPRASP3, C17orf58, TENT2, THAP7, FAR1, IL5RA, MCCC2, CHMP2A, MBIP, FLRT3, AEBP2, MSL3, ULK4, PHKA1, PON3, GNB4, PIWIL2, SNCA, TRHR, GALNT18, ATP2B1, CBR3, MYO15A, FBXW9,
CACNA2D3, ZBED3, SMAD4, KPNA7, ABCC6, RBM28, TBC1D16, GPR149, TRMT61A, SLMAP, C10orf90, DDX19B, SMPD3, WNT2, SAFB, MDGA2, CALR3, PDE10A, MAP6D1, ZNF513, GRM7, SLC25A29, CABCOCO1, MCM3AP, PPP2R2A,
PPP1R3C, KCNJ2, WFS1, ROBO1, SLK, KCNIP2, PIK3CG, ARID3B, DEPDC7, DDX5, AFG2A, ELMOD1, PRKCH, HNRNPC, SOX8, IL5, CD4, FAM3C, SLC30A10, CA12, IRF4, CTC1, TCF3, YBX1, WDR4,
CNOT6L, EFHC2, OR2C1, CIMAP1C, ZNRF1, HSCB, SPEG, FILIP1, PCMTD1, MN1, PLCL2, ZBTB38, GKN1, TCERG1L, VPS29, SPOCK3, SRM, IFT74, BCR, RASGRP2, DHX40, PHLDA1, GRID1, ASIC4, TCP1,
SLC4A3, ZFP90, F11, DCAF13, REM2, DRD5, SF3B1, HEXD, P2RX2, SIGIRR, EED, LRRC63, LMCD1, ACBD4, BCL11B, SMARCD3, DGAT2, C11orf96, OR10A2, TIAM2, HIRIP3, RPS6KA4, CCM2, NEU3, BPIFA1,
EXOSC5, PCCA, TRAIP, FOXO1, TRIP6, SIGLEC1, GCNT3, PLPPR5, SFTPA1, DBR1, TIPE1, XPC, PIGB, PPP3CA, FOXM1, ME3, NPAS2, DCT, TLL2, CD79B, FOSL2, MAP2K1, ZNF408, INF2, GLT6D1,
LINGO3, MOB1A, TRANK1, C1QTNF4, TBC1D10C, LSM10, ZBTB40, ZBED5, HRH3, BARX2, ANKAR, NUP88, CHTF8, NUDT11, OTUD4, HOXA10, TMEM40, WDCP, PIK3C2B, MYL1, RGS2, FCHO1, ARHGAP28, WNT8A, CACNA1E,
RAP1GAP, TEX22, TMCO5A, STK26, FUBP3, COQ10B, KLHL10, DERL3, TSNAX, DUS4L, CCS, CEBPD, ARMC8, PPP1R18, SNX7, GAREM1, NAPSA, ARB2A, BCCIP, GPR83, CXXC1, GTF2H1, KHDRBS1, USP12, ISG20L2,
UGGT2, USP28, HNRNPL, ARX, GRIK3, TTLL10, CAMK2B, PPP1R7, WBP2NL, ZFYVE1, SYT5, DNAJA4, PPP1R26, MBNL2, CNOT7, HIF1A, SHKBP1, KCNT1, ALG10, PELI1, CD247, SPRY2, IL36A, CEP63, GTF2H3,
PTGR1, PTPRG, ARHGEF7, OIP5, OTOF, SCN10A, ERC2, APEX2, P2RY10, AGER, BRWD1, DZIP1L, OTULINL, VCPKMT, NUMBL, ACTN1, MELK, ST6GAL2, UNC79, FKBP1A, YTHDF2, CIMAP2, H2BW2, TOGARAM2, AREL1,
MVK, KLK3, KDM5A, DYRK1B, CD40LG, SCML4, TJAP1, GLCE, CINP, CDK18, PPP1R3B, TMTC3, RNF20, PRORP, CLEC4D, GSG1L, ZBTB2, NAB1, SOCS3, QRICH1, NGEF, E2F5, GREM2, RPS6KA2, COG3,
ARL4D, TARBP2, PCMTD2, SRARP, PCDHB5, SOST, KHDRBS2, SLC43A3, SHB, SLC30A2, NPFFR2, ISG20, OR10W1, NEB, ST8SIA3, ADAM20, CCDC12, NOXA1, LRRC18, HAO2, WDR12, CHN1, MAFF, RASGEF1B, TWF1,
SYNDIG1L, SPATA2L, SGCZ, PGBDF, RBM7, TMEM128, ZMYND11, MED11, TMTC1, CTDSPL, CTU1, ITK, SLC35D4, PHF2, PLP2, ZC3H12D, VEZF1, ZFYVE21, KAT6A, FGD6, BPIFB1, TLN2, MAS1, LHX9, PLEKHA2,
NIN, PCDH8, GUCY2D, ZNF595, LDLRAD3

Low expression (528):
HDAC1 PRKAA1 LOC100652824 FBXO16 ARTN PIGG NUDT22 CD36 ADTRP AK8 MTBP ODF2 URB2 FNDC4 PFKFB1 INPP5E GPSM3 UBXN1 SPINK8 CYREN FBLN5 MET NUDT5 NMNAT1 KDM4C
SPIN4 TMEM258 TMEM154 CASP8 SOCS4 RDM1 MAPKAPK2 SOAT2 FMC1 RNASEH2B TNFSF18 FNTB POGLUT1 TCAF2 FAM228B IRAK4 ASAH2 TPCN1 FSTL3 LMX1A ECI1 LSMEM1 RECQL4 GGCT RNF212
COQ3 CELSR1 TLR1 SELE ACSM4 CLK3 XPO4 PPARG SLC22A8 ATP13A2 KICS2 EFHD2 CCDC191 GPR84 PRSS56 DYNLT5 FASTKD1 CDH26 OR52J3 CIMIP4 MEDAG RNASEH1 RPGRIP1L FOXO4 CADPS
HFE TBC1D1 CHDH MAST1 IL12A PTPMT1 CCDC82 RORA SPA17 VAMP1 ITGA1 UBA3 OVCH2 RLIG1 FKBP7 FLNB SASH1 GLI2 IFNB1 H2AJ MPP4 FAM185A TBC1D31 AHNAK2 LRRCC1
RNF130 NELFB HTR2B BDH2 ZNF175 STOML2 LIG3 GZMK ATP7A TXLNG SEC11C KCNRG CHCHD7 SPARCL1 ACE C5AR1 HTRA2 ASPH ADPRHL1 VPS26C ARAP1 MSS51 UGT1A4 FGF4 EFEMP1
GPN1 IFNA4 PIM3 CLASP1 WRAP53 ICAM2 WFDC8 STK39 RAD21 YIF1B EDEM3 TMPRSS11E SPG11 EML4 BCL9 APBA1 TRAF2 KLHDC10 MRRF SYVN1 ACKR4 PKLR CCDC68 ZSWIM8 NOL10
CHCHD5 BCDIN3D HES2 RNASE6 MAP7D3 PTPDC1 CARMIL2 PLA2G2E PTGIS MYO7A GALE SSTR5 POLI IL17RE HECTD2 ATP1A4 LCN8 SAMD11 CISD3 LYRM1 MAPK13 CIB1 ARL11 ERICH6 SGMS2
MOS PRPF8 GSDMA FBN2 OR56A4 PAK1 GTPBP8 TAF6L KLB DOCK9 ACOX2 MRPS34 VPS13A SMPX FRMPD1 S100A13 NSRP1 NAA50 OTOP1 GREB1 NAXE BEND6 STMN2 DSN1 PRDX4
MGAT2 TMEM150C EPHB2 TUT4 LMTK3 SLC10A5 PLA2G7 GLUD1 SHOX2 YEATS2 INA FBXL9P CUBN GIGYF2 SLFN12L NQO2 LASP1 LMAN2 ACADL PLCXD2 IDE ABHD10 SLC23A2 GCK GPKOW
KCNJ14 ADIPOR2 PRR5L KRT27 OTOG NMU ZNF665 KIF13B SPMIP8 NEK3 EP300 TFRC NSDHL TNS2 NIF3L1 ENSA ZFP91 UNC119B DNASE1 SCRN3 MRPL47 STXBP1 RAB38 SRI ZFP37
TTN MATN3 ITM2B LEPR AGBL1 CDH20 LIM2 FAU ATP9B CYP2S1 TSEN2 PNPLA3 GATA6 NCOR2 RIBC2 ATL3 FAM89A NAT2 M6PR SLC5A6 RUSC2 FOXN2 CYP4F2 MTPAP ILRUN
G6PC3 SLC26A9 TSPO TULP4 TMEM232 ODAD4 PPP2R1B SYT13 PAFAH1B3 GRSF1 INTS8 RTP4 MED12 EIF2S3 TASL MAGEE2 SKA1 PALM2AKAP2 LOC102723899 PINX1 RAB37 ECHDC2 FAR2 TDP2 TPD52L3
AGAP3 ACADVL ATMIN EGFL8 SCEL PRELP NINJ2 APBB1 DHX29 GCGR GGACT DENND5B ZMAT1 NIM1K DTD2 TNS1 DCST1 HERC3 METTL21C ZNF639 RRAGB MTA3 TBC1D25 C1orf115 FGFBP3
DNAH12 AJUBA TPT1 TPD52L2 MRPS2 PSMF1 ADH1C PSD4 RALGAPA1 OFD1 LIFR MYORG MBD1 RND3 PPIB FANCI PXK CSAD HNRNPF GBF1 HPGD SLC51B SCAMP1 RAB11A WDR59
SOX21 NCAPD2 RPH3A TMC3 UNCX SQLE ZBTB10 HDDC3 PGAP6 LZIC FBXO40 COLGALT2 GJB6 FBXW8 LCAT RBFA SNRNP25 FMO5 WNT9A DENND6A GOLT1A PSMB7 PHAF1 GADD45A UBA2
MOB1B LDHD DIABLO MNMIP1 KRT73 BRD9 HOXC11 GGPS1 AMPH STAG1 HECW1 RSPH14 PAPPA2 NME8 ADGRF2P SACK1E MAST2 TMEM98 CROT TAF12 IRX1 CD40 LRIG2 SRPRA FZD9
ITPKB CEP72 EIF2AK1 H1-6 F13B BNIP3 ZNHIT6 EPHA1 SYP MAP3K6 PEPD RNF217 SLC25A36 AP3B2 EDEM2 TAS2R39 WDR89 SLC16A6 THNSL1 ZDHHC12 TRAPPC3 ANKRD13D YARS1 GIMAP1-GIMAP5 EIF3F
TTLL7 CDH22 FDXR FBLN1 OTOR LRP8 SH2B2 PIP4P1 RPP14 EIF4B ITIH4 HEMGN PM20D1 FAM168B ST6GALNAC3 SRP54 PDIA3 DISP2 SAMM50 TNFRSF1A ZNF274 PTCHD3 PHEX ATXN2 CXCR6
CIITA FGF5 EIF2B3 INO80D SPC24 GLB1 RUFY1 C1orf21 SPIC DARS1 CBY3 TCHHL1 TBX22 ELAVL1 LRRN4CL ZNF18 RAB10 ZMAT3 PTPRCAP RANBP1 CSNK1D NDRG3 DIXDC1 H2BC18 IL33
MRPL13 CD83 NFIC RARRES1 RRAS ARL8A TAGLN2 IER3IP1 MARCHF1 BLM MIPOL1 TMEM145 DDX56 CPS1 GAS6 CCDC186 RAB1A FOXR2 UBXN11 IFT81 SH3D19 SLC27A3 GLYCTK TMEM25 ZNF622
MCEMP1 GPR160 DCUN1D1 CMTM3 NUMA1 LRMDA SLCO4A1 EPS15 EGFLAM B2M CCDC89 GRHPR PRR32 ELOVL1 PHPT1 CRYGN SARM1 HELB KRT1 INTS11 LRRC8E GAL3ST4 CLEC16A AIRE LIMK2
SERPIND1 RMDN2 UGT2A2
